Organism: Homo sapiens
Source: Enrichr library ARCHS4 TFs Coexp
Set type: genes whose expression correlates most with the named gene across public RNA-seq samples
Resource: http://amp.pharm.mssm.edu/archs4

Genes (299):
LAMA2, PDE4C, TXLNB, CACNA1C, PRKAG3, FILIP1, CACNG6, SMYD1, PRSS44P, PLPP7, LRRC10, DES, COX7A1, HNRNPA1P54, KLHL30, FXYD1, TNNI3, CFL2, TTN, UNC45B, CKMT2, FEM1A, NRAP, MYL11, RP11-349N19.2,
DLEC1, COX7B, ATPAF1, DNAH3, ITGB1BP2, PPARA, TNNT1, CCDC141, SLC25A4, CAV3, DHRS7C, TRIM54, AC006509.7, ENO3, RAB6D, NT5C1A, ATP1B4, SYNPO, RYR2, ATP2A2, SLC36A2, PPP1R3A, SYNM, ACTN2, DPF3,
AC013461.1, BUD13P1, CEP112, MYOZ1, SEMA6C, MYL3, LRRC2, NEB, ZNF106, MYH7, SPEG, SAMD4A, NEBL, LRRC30, ASB2, RP11-766F14.2, OSBPL6, KLHL41, SLC4A3, MYOM2, PRKAA2, RDH13, PPP2R3B, MYZAP, SRL,
FITM1, CIMIP2B, PTP4A3, FBP2, SGCD, CORIN, CLIC5, HSPB7, GPD1L, PRSS45P, RRAD, PFKM, CSRP3, PPARGC1A, ADSS1, DUSP29, PLN, SH3BGR, APOBEC2, DAPK2, SGCA, CCDC170, OBSCN, TECRL, HSPB8,
TRIM63, TENM2, ALPK2, SLC8A1, DNAH12, PRKN, STYXL2, MYL2, RYR1, TRIM64B, ABCA8, MYLK2, AMPD1, DNAAF1, PPP1R2B, SLC2A4, RPL7P3, MTND4P6, CMYA5, MYPN, TMEM182, KBTBD12, MYOZ3, TNNI1, SLC27A6,
ASB10, LRRC14B, NKX2-5, LMOD2, SPHKAP, RNF150, MYL1, PRSS42P, OR4K5, WI2-1896O14.1, PPP1R3C, CAP2, CORO6, MYOCD, SMCO1, MLIP, CASQ1, SPTB, DMPK, ABRA, CH17-472G23.4, ABCA9, SCN4A, CDHR4, SLC41A1,
ASB11, MYOZ2, NEXN, PALM2AKAP2, TMEM38A, RILPL1, ATP2A1, ANKRD1, SPATA4, HSPB3, SLN, SCN5A, ART3, SEC14L3, PCDHB1, FBXO40, HRC, MSS51, LRTM1, TACC2, LRRC39, HSPB6, COQ8A, SNTA1, DMD,
RBM24, TUBB4BP3, PDE4DIP, POPDC1, MYOM1, THBS4, NPPB, CACNA1S, ONECUT1, PDLIM3, MB, PPP1R12B, HHATL, MYADML2, TRDN, XIRP1, MYF6, CASQ2, MYBPC2, PDLIM5, CFAP70, SORBS2, SLC25A30, RPP14, FBXO32,
SHOX, NPPA, AGBL2, CFAP157, ASB15, RP11-451G4.2, TOGARAM2, ALPK3, TMEM231, SMPX, TBX20, KLHL40, FHOD3, RPL3L, TNNC1, CFAP91, PEBP4, SYNPO2, MTUS2, FLNC, MYBPC1, CAND2, PDE3A, PGM5, MYLK3,
TRIM72, SEPTIN14P8, TCAP, TNNT3, FN3K, AP002962.1, MYH6, XPNPEP3, PLIN5, JPH2, MYL7, PDE11A, ANKRD23, UBXN2A, MYOM3, TSPAN19, CTNNA3, FITM2, PLA2G4C, NOS1, TNNI3K, LDB3, NMRK2, TNNI2, SMTNL2,
KCNA7, C10orf71, XIRP2, RP11-415I12.2, CDIN1, S100A1, PERM1, USP27X, SGCG, FHL1, COX6A2, FYCO1, ADPRHL1, SVIL, PGAM2, NNT, CKM, KLHL31, FSD2, MYL4, PKP2, MYOT, NDUFS1, CDHR3, DUSP13B,
ADCY5, PPIL6, MYO18B, SYNPO2L, FABP3, KLHL38, CFAP61, F8, SAXO2, TNNT2, LARGE1, POPDC2, NPY6RP, CA3, SORBS1, PYGM, USP13, MYH7B, FHL2, DNAH2, RNF207, LMOD3, ANKRD2, CPT1B

Gene list: RBM20 human tf ARCHS4 coexpression
